# mirror movements 3

Organism: Rattus norvegicus
Source: Alliance of Genome Resources disease annotations
Evidence codes: IEA electronic annotation

A congenital mirror movement disorder that has material basis in homozygous mutation in the DNAL4 gene on chromosome 22q13.

Associated genes (2):
- Dnal4 (dynein, axonemal, light chain 4): implicated via orthology, IEA based on DNAL4 (Hsa)
- Dnal4-ps1 (dynein, axonemal, light chain 4, pseudogene 1): implicated via orthology, IEA based on DNAL4 (Hsa)

Identifier: DOID:0070639
Synonyms: MRMV3
Parent terms: is a autosomal recessive disease; is a congenital mirror movement disorder; is a Dyskinesias
